# PMC3760066 F2

Organism: Homo sapiens
Source: Enrichr library PFOCR Pathways 2023
Set type: genes read from a pathway figure of a published paper
Resource: https://pfocr.wikipathways.org/

Genes (9):
- CD14 (CD14 molecule)
- IRAK1 (interleukin 1 receptor associated kinase 1)
- IRAK4 (interleukin 1 receptor associated kinase 4)
- IRF3 (interferon regulatory factor 3)
- IRF7 (interferon regulatory factor 7)
- MAL (mal, T cell differentiation protein (MAL blood group))
- MYD88 (MYD88 innate immune signal transduction adaptor)
- TBK1 (TANK binding kinase 1)
- TRAF6 (TNF receptor associated factor 6)

Study: PMC3760066
